# ETS1 (ETS proto-oncogene 1, transcription factor) (part 5 of 8)

Organism: Homo sapiens
Source: UniBind robust binding sites
Method: ChIP-seq peaks with a well-placed motif match, within 1000 bases of a transcription start site; from most of the collection's experiments

Genes with a site, most supported first, continued:
ANKRD26, SVIL, ZNF438, ZEB1, EPC1, EPC1-AS1, ENSG00000233825, CCNY, ZNF37A, ENSG00000283930, LINC00839, ZNF37BP, LINC02633, AL137026.3, BMS1P1, PRKG1, ENSG00000227121, CISD1, ZNF365, ENSG00000285837, LOC283045, RUFY2, DNA2, KIFBP, UNC5B,
ENSG00000230526, DNAJB12, USP54, CHCHD1, ENSG00000288823, AL512662.2, MMRN2, NUTM2A-AS1, LINC00863, ENSG00000275693, ENSG00000224851, MMS19, UBTD1, OLMALINC, ENSG00000289301, FGF8, ACTR1A, TRIM8, RNU6-1231P, SMC3, PDCD4, ENSG00000203497, ENSG00000233547, AL513324.1, PRDX3,
GRK5-AS1, AC025947.1, FAM53B, AL731577.2, ENSG00000289280, ENSG00000289568, HRAS, TALDO1, SLC25A22, CD151, POLR2L, TOLLIP, BRSK2, AC051649.1, TSPAN32, C11orf21, TRIM6, TRIM6-TRIM34, TRIM3, AC091564.6, SYT9-AS1, COPB1, CALCB, E2F8, HTATIP2,
CD59, NAT10, CD44, CD44-DT, CRY2, SLC43A3, CTNND1, FAM111B, ENSG00000289635, DTX4, RN7SKP192, TMEM109, TMEM109-DT, LINC02733, ASRGL1, AP003306.2, TAF6L, AP001160.2, SLC3A2, SPINDOC, MACROD1, ENSG00000270775, CAPN1, CAPN1-AS1, POLA2,
ENSG00000285816, AP000944.6, DPF2, FAUP4, RAB1B, RBM4, GPR152, CABP4, ACY3, LRP5, AP007216.2, FAM86C1P, ENSG00000291186, INPPL1, PDE2A, PDE2A-AS1, STARD10, LOC100421622, AP001372.1, ACER3, USP35, LINC02728, CFAP300, DYNC2H1, KBTBD3,
AASDHPPT, GUCY1A2, ENSG00000287245, ARHGAP20, SIK2, ZW10, NNMT, ENSG00000235910, AP000757.2, KMT2A, AP001267.2, TMEM25, TTC36-AS1, ENSG00000255239, CENATAC, ENSG00000255121, C2CD2L, LOC107984399, OAF, ENSG00000289391, MIR100HG, ENSG00000229386, AP000842.1, LOC101929473, KCNJ5-AS1,
ZBTB44-DT, ZBTB44, ENSG00000279711, IGSF9B, TEAD4, ENSG00000242444, VWF, ATN1, CLSTN3, LOC100419928, FAM86FP, AC092745.5, KLRK1-AS1, PRR4, ENSG00000255790, RPL23AP66, MIR614, ENSG00000289909, MGST1, PLEKHA5, AEBP2, ENSG00000278969, ENSG00000255921, AC022509.4, PPFIBP1,
RPLP2P4, FGD4, DNM1L, LRRK2, LINC01779, TMEM117, SCAF11, SLC38A2-AS1, RAPGEF3, RHEBL1, ITGB7, MAP3K12, ENSG00000289154, CDK2, PMEL, ERBB3, AC034102.6, IL23A, AC026120.3, SHMT2, ARHGEF25, CDK4, TAFA2, RPL32P26, ENSG00000288591,
ENSG00000258168, GLIPR1L2, ENSG00000257497, NAP1L1, NAV3, ENSG00000257725, SOCS2, SOCS2-AS1, MIR5700, MIR7844, ENSG00000289510, ANKS1B, AC078916.1, GNPTAB, DRAM1, TTC41P, ATP2A2, CCDC63, ALDH2, RPL7AP60, SDSL, AC079384.2, ENSG00000290033, TESC, ENSG00000258285,
BICDL1, COQ5, SPPL3, ENSG00000286493, ENSG00000256742, AC084018.1, LINC01089, SCARB1, STX2, ENSG00000279283, AC138466.1, LINC02361, AL512652.1, SACS, RNF17, RNF6, AL138966.2, AL159978.1, LINC00543, ENSG00000261485, PDS5B, CCNA1, SMAD9, WBP4, NAA16,
RGCC, AL512506.1, TSC22D1, LRCH1, EBPL, ENSG00000275559, ENSG00000225579, RBM26, RBM26-AS1, AL161896.1, ENSG00000260992, IRS2, TUBGCP3, AL139384.2, ENSG00000289904, SALL2, MMP14, PPP1R3E, ENSG00000273618, CARMIL3, REC8, GMPR2, NEDD8, NEDD8-MDP1, NOVA1,
NOVA1-DT, PRKD1, AL133163.2, NFKBIA, GEMIN2, NEMF, L2HGDH, CNIH1, LGALS3, ATG14, AL138995.1, NAA30, HSPA2-AS1, RAB15, PALS1, PLEKHH1, RAD51B, AL133313.1, LOC107984709, RBM25, ACOT1, AC005225.2, NPC2, ISCA2, FOS,
BATF, ENSG00000289347, LINC02288, ZC3H14, LINC02321, DGLUCY, PPP4R3A, CPSF2, NDUFB1, AL049839.3, SYNE3-AS1, AK7, CCDC85C, MIR345, ENSG00000258620, BEGAIN, LINC00523, ENSG00000223403, LOC105370670, SIVA1, IGHV3-23, MKRN3, SNORD116-3, SNORD116-10, SNORD116-9,
NSMCE3, TJP1, AC022613.2, FMN1, SLC12A6, ENSG00000175779, THBS1, GPR176, DISP2, ENSG00000289148, SPINT1, SPINT1-AS1, CHAC1, LOC105370791, PLA2G4E-AS1, MIR1282, AC051619.7, MAPK6-DT, ENSG00000289025, GNB5, ENSG00000259577, MYO5A, AC025271.3, AC025271.4, ENSG00000259285,
CCNB2, MYO1E, FOXB1, ENSG00000289162, ANXA2, AC103740.2, ENSG00000260007, ITGA11, ENSG00000259286, LOXL1-AS1, LOC124903523, FAM219B, UBE2Q2, TBC1D2B, DNAJA4, DNAJA4-DT, CTSH, BCL2A1, AC026956.2, ADAMTS7P1, ENSG00000290944, ENSG00000254779, LOC105370947, MIR7706, ENSG00000259375,
ABHD2, AC013565.3, ENSG00000279708, WDR93, PEX11A, ZNF710, IQGAP1, RN7SL363P, HDDC3, NR2F2, IGF1R, AC015712.7, PCSK6, PCSK6-AS1, ENSG00000226942, PGAP6, RPL23AP5, SSTR5, SSTR5-AS1, AL031705.1, PGP, TBC1D24, ENSG00000279520, PDPK1, ENSG00000289222,
OR1F1, ENSG00000260338, USP7-AS1, SOCS1, CPPED1, RPS15A, COQ7, COQ7-DT, ZP2, ENSG00000291073, CDR2, CDR2-DT, LINC02175, SBK1, LOC124903670, SPN, ENSG00000238045, CDIPT, CDIPTOSP, AC120114.2, SEZ6L2, ASPHD1, KCTD13, ENSG00000247735, YPEL3,
YPEL3-DT, MAPK3, ENSG00000280137, AC135050.4, PYCARD, PYCARD-AS1, TENT4B, CYLD, MIR3181, AKTIP, AC026461.3, NLRC5, CPNE2, ENSG00000260148, CX3CL1, DOK4, KIFC3, AC010542.5, TERB1, PDP2, ZDHHC1, SLC12A4, DPEP2, ENSG00000279693, NOB1,
PDPR, AC012184.1, IL34, AC116667.1, ZNRF1, AC009139.1, ENSG00000260479, ENSG00000279476, AC099524.1, OSGIN1, KIAA0513, ENSG00000289551, LINC02139, MIR5093, AC135012.2, ENSG00000289336, AC136285.3, C16orf95, C16orf95-DT, SLC7A5-AS1, MIR5189, CDT1, GALNS, TRAPPC2L, DPEP1,
FANCA, DEF8, LIAT1, LOC105371430, AC015853.2, RPA1, SMYD4, ENSG00000262810, TRPV3, ANKFY1, SPNS2, ENSG00000229782, TM4SF5, CHRNE, SMIM48, ALOX12P2, SLC16A11, ENSG00000262067, ASGR1, DVL2, TMEM95, SENP3, DNAH2, CYB5D1, CHD3,
RNF222, PIK3R5, PMP22, LOC124903931, ENSG00000279660, RASD1, DRC3, TOM1L2, FOXO3B, ZNF286B, ALDH3A1, LINC02693, LYRM9, ENSG00000266202, NLK, BLTP2, PHF12, AC005562.1, ENSG00000248121, ENSG00000290395, ENSG00000264148, ENSG00000266865, LOC107984974, ENSG00000278977, ENSG00000266718,
AC022706.1, AC243571.2, DDX52, SOCS7, AC006449.2, PCGF2, CDK12, AC019349.1, NT5C3B, CNP, AC067852.3, CNTNAP1, CCR10, EZH1, CNTD1, COA3, IFI35, LINC00910, ENSG00000288909, LSM12, HDAC5, SLC25A39, LOC124904009, SPATA32, ENSG00000291175,
AC068234.3, TBX21, ENSG00000289599, CBX1, HOXB3, HOXB4, HOXB5, ITGA3, PICART1, AC002401.4, TOB1, TOB1-AS1, DGKE, AKAP1-DT, DYNLL2, DYNLL2-DT, PPM1E, CHCT1, LINC02875, BRIP1, MARCHF10-AS1, CD79B, ENSG00000285947, RGS9, AC005332.4,
ENSG00000228639, LINC01152, HID1-AS1, CDR2L, SUMO2, LLGL2, UNK, MIR4738, FBF1, RNF157-AS1, SPHK1, SNHG16, AC015802.4, ST6GALNAC1, MFSD11, SRSF2, RNU6-97P, MGAT5B, LOC105371899, ENSG00000280122, LOC112268198, SOCS3-DT, C1QTNF1, C1QTNF1-AS1, ENSG00000289689,
TMEM105, AC145207.2, MILIP, FASN, FN3K, METRNL, NDC80, METTL4, AP002478.2, PPIAP56, TUBB6, RBBP8, AC090912.1, MIR4741, CABYR, DTNA-AS1, LINC01902, KATNAL2, LIPG, MYO5B, MRO, ENSG00000267146, SEC11C, ENSG00000260440, BCL2,
MBP, PARD6G-AS1, ATP5F1D, MEX3D, MKNK2, ZNF57, SMIM24, AC004637.1, TMIGD2, MIR7-3HG, LOC105372253, DUS3L, RANBP3, RANBP3-DT, ALKBH7, TNFSF9, MIR6791, TRAPPC5, MAP2K7, AC010336.1, NFILZ, SHFL, ENSG00000167807, FDX2, KEAP1,
ENSG00000267174, ZNF433, SYCE2, ENSG00000267598, OR1AB1P, HSH2D, EPS15L1, MYO9B, HAUS8, PGLS, PGLS-DT, COLGALT1, RPL18A, ENSG00000273654, MIR3189, NR2C2AP, ZNF93, ZNF486, ENSG00000267383, ENSG00000289297, ZNF714, ZNF429, PLEKHF1, KCTD15, GPI,
HPN, KMT2B, TBCB, POLR2I, CAPNS1, ZNF566, ZNF566-AS1, SPINT2, KCNK6, B3GNT8, DEDD2, PHLDB3, ZNF576, IRGQ, SRRM5, PVR, BCL3, ZNF296, RTN2, GPR4, MIR330, GIPR, MYPOP, AP2S1, AC008403.3,
FUT2, PPP1R15A, AC026803.1, SNRNP70, MED25, AC008750.5, ZNF614, ZNF347, ENSG00000291131, LAIR2, LILRP2, RDH13, SSC5D, ENSG00000242411, ZNF274, ZNF8-ERVK3-1, ZNF8-DT, ZNF8, SH3YL1, ACP1, LINC01250, ADI1, LOC124907725, KIDINS220, SLC66A3,
LOC105373432, RAD51AP2, KCNS3, WDCP, TP53I3, EFR3B, SPDYA, AC097724.1, PRKD3, PRKD3-DT, RNU6-951P, ATL2, ARHGEF33, LOC375196, MAP4K3, MAP4K3-DT, TMEM178A, LOC101929667, LINC02898, EML4, EML4-AS1, ZFP36L2, DYNC2LI1, EPAS1, CIMIP6,
EFEMP1, BCL11A, PAPOLG, ENSG00000288932, LOC105369167, MEIS1, ANTXR1, TGFA, ADD2, LINC01143, TET3, AC073046.1, WBP1, TLX2, DQX1, SEMA4F, DNAH6, TMSB10, CD8A, KCNIP3, ANKRD39, ANKRD36, ENSG00000289077, IL1R1, TGFBRAP1,
AC108058.1, SH3RF3, ENSG00000259863, ACOXL-AS1, ANAPC1, TMEM37, LOC124907880, GYPC, GPR17, ARHGEF4, GPR39, LYPD1, HNMT, QTMAN-AS1, RBM43, ARL5A, AC074099.1, TANC1, IFIH1, AC019197.1, XIRP2, CERS6, NOSTRIN, BBS5, ENSG00000251569,
DLX1, DLX2, DLX2-DT, AC016737.2, ATP5MC3, HOXD9, IFT70A, NCKAP1, DUSP19, ZNF804A, FAM171B, SLC40A1, NAB1, CAVIN2, ENSG00000233766, HECW2, FTCDNL1, AOX1, MTND5P25, ENSG00000289490, AC080075.1, NRP2, ENSG00000237892, KLF7, PTH2R,
MAP2, FN1, ENSG00000230695, LINC01963, AC098820.3, TNS1, ENSG00000233868, GPR55, AC012507.3, GIGYF2, MSL3P1, ENSG00000260861, SIRPG, ENSG00000288577, ADISSP, AP5S1, MAVS, PRNP, PLCB4, RRBP1, RPS15AP1, ACSS1, LINC00028, PDRG1, C20orf203,
MAP1LC3A, DSN1, SRC, RN7SL237P, MYBL2, ADA, TOMM34, PCIF1, AL162458.1, CD40, ZNF334, EYA2, ENSG00000289895, ENSG00000234967, ENSG00000283529, ENSG00000290421, CEBPB, CEBPB-AS1, CTSZ, PCMTD2, USP25, ITSN1, CRYZL1, ENSG00000215734, LOC105372802,
ENSG00000235888, C2CD2, RSPH1, RSPH1-DT, SLC37A1, PDE9A, CSTB, KRTAP12-3, ADARB1, ENSG00000288885, DIP2A, ENSG00000289421, TUBA8, USP18, AC000068.2, ENSG00000281548, ZDHHC8, KLHL22, AC007731.3, P2RX6, ENSG00000284130, SDF2L1, LOC107985532, MIR301B, LOC124905170,
RAB36, Z99916.1, CRYBB2, LRP5L, HPS4, SRRD, MIR548J, ENSG00000277941, LOC105372980, ENSG00000289489, RHBDD3, EWSR1, GAS2L1, NF2, GAL3ST1, AL008719.1, ENSG00000230866, RFPL2, LARGE1, LINC01399, RBFOX2, AL022313.4, MPST, TST, MFNG,
SH3BP1, ENSG00000285304, TRIOBP, TPTEP2-CSNK1E, ENSG00000291015, DNAL4, APOBEC3F, PDGFB, PRR5-ARHGAP8, LOC124905134, ENSG00000231711, ENSG00000182257, ENSG00000241990, ENSG00000197182, BRD1, LOC105377205, ENSG00000275981, TTLL3, CRELD1, BRK1, HRH1, TSEN2, ENSG00000228242, CAPN7, COL6A4P1,
AC090945.1, UBE2E2, NR1D2, OXSM, LINC01985, ARPP21, XYLB, CSRNP1, AC092053.2, RPL14, SS18L2, NKTR, ZBTB47, ENSG00000230084, ABHD5, ENSG00000236869, CDCP1, RN7SL145P, LRRC2, PFKFB4, PRKAR2A, PRKAR2A-AS1, DAG1, MST1R, AC105935.1,
MON1A, GPR62, ENSG00000285685, ENSG00000280003, TWF2-DT, SFMBT1, ENSG00000280417, AC097358.2, FAM107A, FAM3D, THOC7, PRICKLE2, MAGI1-IT1, KBTBD8, AC020655.1, LOC105377155, FAM86DP, LINC02018, NIT2, CEP97, RDUR, LINC01990, CD200R1L, TIGIT, LOC124909412,
AC126182.3, NDUFB4, RNU4-62P, RN7SL172P, SLC49A4, MYLK, ENSG00000250174, KALRN, ITGB5, LOC105374088, ENSG00000244300, LOC124900558, ENSG00000214301, LINC01210, ESYT3, RBP1, GRK7, SLC9A9, ENSG00000279320, ENSG00000289885, PLCH1, LINC02029, VEPH1, LRRC34, LRRIQ4,
TBL1XR1, KCNMB3, USP13, AC125613.1, ENSG00000276690, B3GNT5, SNHG33, MIR1224, CLCN2, EHHADH, MIR5588, ETV5, BCL6, ENSG00000289331, ENSG00000290021, XXYLT1-AS2, RN7SL36P, APOD, AC124944.3, ENSG00000224614, UBXN7-AS1, SLC49A3, FGFRL1, NICOL1, FAM193A,
STX18, STX18-AS1, ENSG00000287786, S100P, FAM86KP, MIR3138, ENSG00000287778, HS3ST1, RAB28, CD38, PACRGL, ZCCHC4, STIM2, STIM2-AS1, ENSG00000248340, LINC01259, RNA5SP160, TEC, ZAR1, KIT, ENSG00000283156, ENSG00000290817, NOA1, LOC100419046, CXCL5,
ENSG00000287037, AREG, ABRAXAS1, ARHGAP24, ENSG00000284968, C4orf36, ABCG2, SNCA, SNCA-AS1, BDH2, LEF1, ENSG00000288685, FAM241A, BBS12, ENSG00000224786, PGRMC2, AC082650.2, MGARP, NDUFC1, NAA15, ENSG00000196951, CLGN, RNF150, SMAD1, SMAD1-AS2,
MIR7849, SLC10A7, ENSG00000288998, NR3C2, GUCY1A1, NAF1, NPY1R, TLL1, SPOCK3, ENSG00000198948, SAP30, SAP30-DT, NEIL3, AHRR, SLC12A7, LPCAT1, LINC02236, CMBL, ANKRD33B, DAP, DAP-DT, DNAH5, ANKH, ENSG00000272057, SPEF2,
ENSG00000250629, GHR, ZBTB35, NNT, ENSG00000248092, PELO, ITGA1, CCNO, CCNO-DT, ERCC8, NDUFAF2, ENSG00000288936, ZSWIM6, LRRC70, RNF180, ENSG00000248288, LOC340090, ENSG00000249149, F2RL2, F2R, ENSG00000225407, S100Z, ATG10, POLR3G, MBLAC2,
PCSK1, ENSG00000248202, RGMB-AS1, EPB41L4A, EPB41L4A-DT, SEMA6A, SEMA6A-AS2, PRR16, ADAMTS19, ENSG00000251680, CDC42SE2, CSF2, IRF1, PCBD2, ENSG00000279799, FAM13B, ENSG00000246323, MATR3, LOC124900193, ENSG00000254363, ANKHD1, ANKHD1-DT, ANKHD1-EIF4EBP3, EIF4EBP3, ZMAT2,
PCDHAC1, PCDHB1-AS1, AC244517.9, PCDHB16, ENSG00000279068, PCDHGB1, AC005618.3, PCDHGA6, PRELID2, TCERG1, PPARGC1B, ANXA6, GM2A, LARP1, MIR378H, CNOT8, LSM11, PTTG1, WWC1, SPDL1, LOC105377730, ENSG00000289170, BOD1, CLTB, UIMC1,
DOK3, DDX41, B4GALT7, LTC4S, TBC1D9B, GFPT2, LINC00847, HEIH, DUSP22, ENSG00000287265, SERPINB6, RPP40, AL138885.2, AL138885.3, SIRT5, RANBP9, AL512380.2, LOC105374971, CARMIL1, H3C2, H2BC6, ENSG00000283064, HCG11, GUSBP2, H2BC13,
H2AC13, AL645939.4, AL645939.5, ENSG00000176998, HLA-V, POLR1H, POLR1HASP, ENSG00000278773, TCF19, ENSG00000288587, NCR3, C6orf47, LY6G5C, PSMB8-AS1, PSMB8, PSMB9, HLA-DMB, GRM4, ENSG00000288879, MIR5690, BRPF3, ENSG00000246982, PI16, ENSG00000229559, FOXP4-AS1,
BICRAL, PTK7, SRF, XPO5, POLH, SCIRT, ENSG00000271857, ENPP4, AL035701.1, CD2AP, CILK1, ENSG00000231441, SCAT8, OGFRL1, KCNQ5, ENSG00000290002, SLC17A5, ELOVL4, LOC124901351, PRSS35, FBXL4, USP45, LIN28B, LIN28B-AS1, ENSG00000290011,
ZBTB24, ZBTB24-DT, MROCKI, RSPH4A, MTCL3, ENSG00000255330, ENSG00000226149, AL355881.1, COX5BP2, MAP7, SLC35D3, ENSG00000226004, ENSG00000229922, AL024474.2, LOC124901426, NUP43, ULBP1, AKAP12, SYNE1-AS1, FBXO5, AL080276.2, TAGAP, ENSG00000288845, AL031121.3, ENSG00000270419,
C6orf118, ENSG00000112541, RNU6-730P, LINC00574, GPR146, CHLSN, MAFK, TMEM184A, ENSG00000288792, FOXK1, TNRC18, ENSG00000290091, LINC02983, AC004895.1, CRPPA, POLR1F, ITGB8, ENSG00000223866, AC002480.2, HOXA10, HOXA10-HOXA9, ENSG00000276496, ENSG00000278334, ENSG00000278020, JAZF1,
ENSG00000234336, AQP1, RP9P, TRG-AS1, ENSG00000290065, URGCP, URGCP-MRPS24, POLD2, OGDH, SNHG15, SNORA9, TNS3, ENSG00000289108, VKORC1L1, CRCP, ENSG00000290090, TYW1, PMS2P7, STAG3L3, CASTOR2, GTF2IRD2B, GNAI1, SEMA3D, ADAM22, SRI,
CFAP69, ENSG00000289836, AC002456.1, FZD1, AC000065.2, SGCE, PEG10, PPP1R9A, PON3, ENSG00000290101, DYNC1I1, GAL3ST4, PMS2P1, ENSG00000272752, ENSG00000290682, AC092849.2, ENSG00000289760, ENSG00000289886, CLDN15, SH2B2, AC073517.1, DPY19L2P2, CCDC71L, PRKAR2B, SLC26A4,
NRCAM, TFEC, CAV2, ING3, ENSG00000289345, ASB15, FLNC, ENSG00000241102, LOC105375501, ENSG00000290319, UBE2H, ENSG00000244036, KLHDC10, CREB3L2, LOC124900246, KIAA1549, TMEM178B, DENND11, TRBJ2-1, TRBJ2-2, TRBD2, EPHB6, FAM131B, ENSG00000286171, AC073140.2,
RNY4, ZNF786, LOC155060, ZNF777, GIMAP4, GIMAP2, AGAP3, ABCF2, ABCF2-H2BK1, RNF32, RNF32-DT, LOC105375614, ERICH1, TRMT9B, ENSG00000253257, MTUS1, CSGALNACT1, AC037459.3, LOXL2, ADAM28, DOCK5, ENSG00000287185, EPHX2, AC108449.2, KIF13B,
SARAF, AC044849.1, AC102945.1, AC068672.1, AC124067.2, ZNF703, AC016813.1, ENSG00000290028, CEBPD, ENSG00000289275, SNAI2, ENSG00000288761, SOX17, CHCHD7, GGH, PREX2, SULF1, RDH10, RPL7, AC111149.1, ZC2HC1A, ENSG00000286675, IL7, ENSG00000285744, MRPS28,
LOC105375924, CA2, ENSG00000253549, TRIQK, CIBAR1, CIBAR1-DT, TMEM67, CDH17, MIR3150BHG, MIR3150A, MIR3150B, MTDH, STK3, SPAG1, SLEAR, NCALD, UBR5, ENSG00000250684, RIMS2, ANGPT1, RSPO2, AC016405.2, LINC00964, LINC02964, LRATD2,
ENSG00000253438, MIR1205, LOC101927822, MIR151A, LOC100310756, SACK1H, MIR4664, CYC1, MROH1, HSF1, BOP1, AC084125.3, RN7SL592P, SPATA6L, RCL1, RANBP6, LINC01235, ENSG00000215237, ENSG00000291185, TTC39B, CCDC171, MLLT3, GALT, ENSG00000258728, LOC730098,
AL162231.2, ENSG00000261215, HINT2, ENSG00000255872, KLF9, LINC01504, LOC101927234, CARNMT1, RFK, GNA14, GNAQ, RMI1, NTRK2, CTSL, ENSG00000287750, NXNL2, AUH, FAM120A, XPA, TRMO, CORO2A, NR4A3, NIPSNAP3A, FSD1L, COL27A1,
TLR4, ENSG00000285082, DAB2IP, NDUFA8, MORN5, ANGPTL2, PIP5KL1, ZDHHC12, ENSG00000223478, NUP188, DOLK, LOC124900275, AL391056.2, RAPGEF1, BARHL1, GBGT1, ENSG00000285245, CACFD1, BRD3OS, LINC02846, PHPT1, ENSG00000288873, ABCA2, MRPL41, CD99,
PNPLA4, ENSG00000285679, ENSG00000288817, TMSB4X, BMX, CLTRN, ENSG00000285602, CA5BP1, RNU5F-7P, CTPS2, TXLNG, MID1IP1, ENSG00000289570, CXorf38, VEZTP1, JADE3, EBP, ENSG00000286268, AC231533.1, PQBP1, TIMM17B, GRIPAP1, CCDC120, FOXP3, AL158055.1,
AC233976.1, KANTR, AL591212.1, HSD17B10, ENSG00000227486, SPIN4, MTMR8, AL034397.2, MIR223HG, EFNB1, MED12, PHKA1, JPX, ENSG00000274430, ENSG00000276784, ATRX, DIAPH2, CENPI, ARMCX2, ZCCHC18, FAM199X, TBC1D8B, COL4A5, COL4A6, MIR3978,
IL13RA1, LINC01285, UBE2A, NKRF, ENSG00000289864, SASH3, LINC00629, PABIR3, RTL8B, CD99L2, IRAK1, MIR718, MECP2, LAGE3, UBL4A, SPRY3, TMLHE, PRKY, ENSG00000289826, EIF1AY, TTTY10, SAMD11, AGRN, LOC100288175, LINC01342,
MIR200B, ENSG00000233542, ENSG00000289610, MEGF6, NPHP4, ENSG00000237436, ENSG00000237728, PER3, ENSG00000288816, SPSB1, DISP3, PLEKHM2, FBXO42, MFAP2, AL049569.1, ALDH4A1, CAMK2N1, SH2D5, AL663074.1, LINC02596, LUZP1, ENSG00000289014, ASAP3, PITHD1, ELOA-AS1,
MYOM3, AL445648.1, RHCE, MACO1, PDIK1L, TRNP1, ENSG00000224311, AHDC1, PPP1R8, ENSG00000286433, PUM1, FABP3, ENSG00000284543, TINAGL1, ENSG00000229167, ZMYM6, ENSG00000271741, ZMYM1, ZMYM4, AGO4, AL139286.2, COL8A2, THRAP3, AL596257.1, LITATS1,
ZC3H12A, MIR6732, ENSG00000230955, LINC02811, TRIT1, MYCL, ZFP69B, ZFP69B-DT, ST3GAL3, ENSG00000236200, B4GALT2, HPDL, LURAP1, MKNK1, ATPAF1, TAL1, SPATA6, RNF11, LINC01562, OSBPL9, RAB3B, ENSG00000264834, ENSG00000230138, IFT25, LRRC42,
MRPL37, CYB5R5, ENSG00000225632, TTC22, MIR4422HG, ENSG00000260971, TACSTD2, PATJ, ENSG00000271200, RAVER2, C1orf141, ENSG00000238139, AL353771.1, AL513166.1, ACADM, ENSG00000230863, NEXN, NEXN-AS1, ST13P20, ADGRL2, HS2ST1, LMO4, GBP3, GBP4, AC099063.4,
LINC02609, LINC02788, RN7SL653P, ENSG00000224093, MIR760, AL049796.1, ENSG00000235501, MIR137HG, MIR137, PLPPR5, PLPPR5-AS1, PALMD, DPH5, DPH5-DT, NTNG1, ENSG00000289612, ENSG00000226822, WDR47, SORT1, GNAT2, KCNA3, RAP1A, RHOC, PPM1J, ENSG00000261595,
ENSG00000225650, CSDE1, ENSG00000233730, SLC22A15, AL390066.1, EMBP1, AL592494.2, NUDT17, PIAS3, ANKRD35, NBPF12, FMO5, GPHRB, ENSG00000280649, PDE4DIP, ENSG00000286185, NOTCH2NLC, MTMR11, RPL6P31, ECM1, FALEC, RN7SL473P, RN7SL600P, ENSA, LOC112268239,
CTSS, CTSK, C2CD4D, NPR1, RAB13, ENSG00000285641, ZBTB7B, ASH1L-AS1, MIR9-1, NAXE, HAPLN2, AL365181.3, CRABP2, CD1D, PEA15, SLAMF6, ITLN2, MPZ, PBX1, AL356441.1, MAEL, ILDR2, CREG1, LOC101928565, ATP1B1,
SELE, KIFAP3, ENSG00000231424, DNM3, ENSG00000289425, ABL2, AL353708.1, MR1, NMNAT2, RGS1, LOC124904478, PTPRC, NR5A2, IPO9, IPO9-AS1, KDM5B, ENSG00000214796, ENSG00000224671, LINC01353, LEMD1, SLC45A3, AVPR1B, AVPR1B-DT, SYT14, ENSG00000288738,
AC092803.1, AC092803.4, ATF3, BATF3, ANGEL2, PROX1-AS1, PROX1, ENSG00000228536, MARK1, MTARC1, ENSG00000286231, HLX, ENSG00000289142, HLX-AS1, SUSD4, RN7SKP49, LBR, MIXL1, LIN9, PSEN2, ENSG00000288674, MRPL55, H2BC27P, RNA5SP18, ENSG00000290037,
ENSG00000224407, MIR1182, SIPA1L2, SLC35F3, AL122008.1, RPS15P2, AL355472.2, AL161640.3, LNCATV, GNG4, ENSG00000229291, EDARADD, RGS7, LOC124904601, FH, OPN3, CHML, AL133390.1, EXO1, ENSG00000288723, SDCCAG8, AKT3, ENSG00000289439, CATSPERE, DESI2,
KIF26B, SCCPDH, LARP4B-DT, PITRM1, ENSG00000229672, AKR1E2, SFMBT2, AL157392.4, LOC124902392, PIP4K2A, PRTFDC1, AL512598.1, ENSG00000285859, AL359546.1, ENSG00000286694, ENSG00000287528, ENSG00000259869, ZNF32, ENSG00000224162, MARCHF8, ENSG00000289636, ZNF488, ARHGAP22, TMEM273, C10orf53,
ENSG00000226200, ANK3, RHOBTB1, LOC107984236, AC067751.1, EGR2, AC022387.2, SLC29A3, PSAP, SPOCK2, ASCC1, ANAPC16, AC073389.1, VCL, KAT6B, VDAC2, COMTD1, ZNF503-AS1, ENSG00000272692, AC010997.5, ZMIZ1-AS1, ZMIZ1, ENSG00000235924, SH2D4B, ENSG00000278333,
LIPA, HTR7, ENSG00000252993, TBC1D12, ALDH18A1, PI4K2A, AL513542.1, LBX1-AS1, FBXL15, NEURL1-AS1, SH3PXD2A-AS1, SH3PXD2A, SLK, ENSG00000289744, LOC102724351, XPNPEP1, AL136368.1, CCDC186, MIR2110, ENSG00000229668, GFRA1, PRLHR, ENSG00000234569, ENSG00000282413, CHST15,
INSYN2A, MKI67, LINC01163, MGMT, AL162274.1, BNIP3, AL451069.2, AL592071.1, MIR6743, AC136475.3, MIR210, MIR210HG, PANO1, TOLLIP-DT, PRADX, CD81-AS1, PHLDA2, AC131971.1, TRIM34, TRIM5, TRIM22, ENSG00000270435, CAVIN3, APBB1, TPP1,
LMO1, ADM, RNF141, IRAG1-AS1, LYVE1, ENSG00000289976, GALNT18-AS1, GALNT18, FAR1, ENSG00000254791, ENSG00000240454, CYP2R1, SAA3P, TMEM86A, NAV2-AS3, ENSG00000279266, LUZP2, LGR4, ABTB2, FJX1, AC090692.1, LDLRAD3, COMMD9, LRRC4C, API5,
C11orf96, PRDM11, ENSG00000254497, CHST1, AC116021.1, ENSG00000289990, F2, MIR4487, AC090559.2, OR5M5P, STX3, MS4A6A, CCDC86, TMEM132A, SLC15A3, LRRC10B, MIR4488, NXF1, CHRM1-AS1, PLAAT4, RTN3, ZFTA, NAA40, VEGFB, AP001453.1,
PLCB3, CDC42BPG, MRPL49, FAU, LOC105369344, TIGD3, ENSG00000279243, TALAM1, SCYL1, ENSG00000279093, OVOL1-AS1, ENSG00000254762, YIF1A, SYT12, RHOD, CLCF1, ENSG00000256514, AP003419.3, PITPNM1, PPP6R3, ENSG00000255606, ANO1, AP003555.2, RNU7-105P, ATG16L2,
ENSG00000285693, ARHGEF17, DNAJB13, KCNE3, SLCO2B1, MAP6, MYO7A, NDUFC2, NDUFC2-KCTD14, KCTD21, TENM4-AS1, NOX4, NAALAD2, SLC36A4, AP000943.1, ENSG00000255666, AP002383.2, ENDOD1, LINC02552, ENSG00000204403, CASP4LP, SLC35F2, DDX10, LOC100132078, LAYN,
DLAT, NCAM1, ZBTB16, CADM1, SIK3, AP000936.1, IL10RA, MPZL2, ENSG00000280032, PHLDB1, SLC37A4, AP003392.4, THY1, GRIK4, LOC124900305, SCN3B, ESAM, EI24, LINC02098, JAM3, ENSG00000254481, B3GAT1, WNT5B, ENSG00000151067, ENSG00000246627,
AC005841.1, FOXM1, RHNO1, LOC124902860, TULP3, TSPAN9, CCND2-AS1, ENSG00000290063, AC005845.1, PLEKHG6, SCNN1A, IFFO1, PTMS, CD4, P3H3, ZNF705A, AC006581.1, A2M, CLEC1A, GABARAPL1, LINC02366, LRP6, ENSG00000290048, CDKN1B, APOLD1,
ENSG00000270296, EMP1, MGP, SOX5, LMNTD1, SSPN, DENND5B, PRICKLE1, AC008083.2, ENSG00000257906, CCDC184, ADCY6, RND1, DHH-AS1, DHH, ENSG00000291295, DNAJC22, POU6F1, GALNT6, SLC4A8, SCN8A, ENSG00000257389, KRT78, AC076968.1, HOXC9,
HOXC-AS1, ENSG00000273046, AC012531.1, PDE1B, GDF11, ESYT1, CS, ENSG00000257303, GLS2, ENSG00000285528, ATP5F1B, AC137834.2, LOC124902947, MIR616, DCTN2, B4GALNT1, CYP27B1, METTL1, EEF1AKMT3, ENSG00000257921, HMGA2, HMGA2-AS1, IRAK3, ENSG00000257818, AC011601.1,
LNCOG, ALX1, AC024909.1, ENSG00000279939, PLXNC1, VEZT, FGD6, ENSG00000285030, AC007513.1, APAF1, HSP90B1, MIR3652, CHST11, ENSG00000289557, RNU7-94P, LOC196469, SSH1, MVK, MMAB, HECTD4, DRC10, TPCN1, TBX3, MED13L, AC125603.3,
NRAV, CABP1-DT, OASL, OASL2P, CAMKK2, TMEM120B, MLXIP, LRRC43, LOC128125816, HCAR1, CCDC62, TCTN2, CCDC92, ZNF664, ENSG00000274874, GJA3, GJB2, RNU4-9P, MIPEPP3, LOC101928764, RPLP1P13, SPATA13, ENSG00000273167, FLT1, ENSG00000279393,
ENSG00000289302, ENSG00000225039, UBE2L5, ENSG00000286286, AL138820.1, AL627232.1, ENSG00000234835, TRPC4, ENSG00000287477, COG6, ENOX1, AL162713.2, AL162713.1, ENSG00000226519, SMIM2-AS1, ENSG00000235285, ENSG00000225727, LPAR6, ENSG00000233456, ARL11, KPNA3, AL136301.1, SPRYD7, ENSG00000273612, ENSG00000276089,
GUCY1B2, TMEM272, ENSG00000285444, ENSG00000288765, RNU7-88P, DACH1, KLF5, KCTD12, MYCBP2, LOC127898562, MIR17HG, ABCC4, FARP1-AS1, ENSG00000218502, GPR18, AL355338.1, NALCN, COL4A2, COL4A1, AL442128.2, MCF2L, RASA3, RNASE6, TRAV9-2, TRAV21,
TRAV31, TRAJ61, TRAJ8, TRAJ7, ABHD4, AC243965.2, RNF212B, PABPN1, ZFHX2, DHRS4L2, RIPK3, NFATC4, NYNRIN, ARHGAP5, ENSG00000258655, ENSG00000289111, NPAS3, FOXA1, TTC6, POLE2, ENSG00000289866, TRIM9, NID2, TXNDC16, GPR137C,
ERO1A, STYX, LOC124903317, SAMD4A, RPL7AP4, CCDC198, ARMH4, SNAPC1, SYNE2, SPTB, RDH11, ENSG00000258531, SLC8A3, MAP3K9, MAP3K9-DT, AC004825.2, AC004817.1, SNORD56B, AL392024.1, ENSG00000258813, ENSG00000133961, AC005280.2, ENSG00000285006, RIOX1, MIR4505,
BBOF1, ENTPD5, PGF, JDP2, ENSG00000259319, ENSG00000289918, FLVCR2-AS1, ENSG00000280494, ENSG00000205579, AL049775.2, AL049775.3, FLRT2-AS1, SPATA7, RPS6KA5, CHGA, ITPK1, BTBD7, UNC79, SETD3, AL160313.1, YY1, RN7SKP92, ENSG00000275161, MEG3, ENSG00000274884,
AL137779.1, AL132712.1, KIF26A, ENSG00000258748, ENSG00000289840, LINC02691, INF2, ADSS1, AL583722.2, ZBTB42, TMEM121, IGHV1-17, IGHV1-18, IGHV1-45, IGHV1-58, IGHV3-72, ENSG00000276141, ENSG00000290399, CYFIP1, GABRB3, ARHGAP11A, ENSG00000262728, ARHGAP11A-SCG5, AC078909.1, PLCB2,
GCHFR, ENSG00000259521, RTF1, HAUS2, LRRC57, ENSG00000285942, FRMD5, B2M, TRIM69, SORD2P, GATM, AC025580.3, LOC105370802, CEP152, ENSG00000259700, TMOD2, ENSG00000259632, PRTG, ENSG00000240934, AC092757.3, AC009560.1, VPS13C, ENSG00000259251, C2CD4A, C2CD4B,
RAB8B, CIAO2A, PIF1, AC069368.2, HACD3, SMAD3-AS1, CORO2B, EWSAT1, ENSG00000245750, ENSG00000289525, LARP6, ENSG00000260103, RPP25, SCAMP5, ENSG00000260483, ENSG00000246877, CHRNA3, LOC390614, STARD5, LOC105370921, MEX3B, AC024270.5, HDGFL3, ENSG00000259404, ENSG00000259609,
ENSG00000291062, ZSCAN2, TICRR, IDH2, ENSG00000259685, RN7SL346P, TTLL13, ENSG00000261147, FURIN, ENSG00000289017, NR2F2-AS1, LINC02351, ENSG00000259424, LYSMD4, SPATA41, LRRK1, ALDH1A3-AS1, AC019254.2, POLR3K, SNRNP25, AXIN1, ENSG00000282907, FBXL16, METRN, SOX8,
CEROX1, UNKL, AL133297.1, LOC105371046, GFER, PKD1, MIR3180-5, MLST8, ATP6V0C, ENSG00000259784, AMDHD2, ELOB, AC092117.1, FLYWCH2, FLYWCH1, TNFRSF12A, CLDN6, MMP25, ZSCAN10, AJ003147.1, IFT38, TRAP1, LINC01569, GLIS2, USP7,
EMP2, ENSG00000262420, ENSG00000262097, MIR365A, PKD1P6, AC126763.1, MIR3180-4, TMC7, LOC124903658, IQCK-AS1, SMG1P3, ENSG00000260395, PDZD9, LINC02194, ARHGAP17, ENSG00000260714, KDM8, ENSG00000284685, ENSG00000205534, PAGR1, MVP, LOC112694756, ZNF771, AC135048.2, HSD3B7,
AC074050.2, CLUHP3, ORC6, NETO2, SNX20, CHD9NB, ENSG00000279344, ENSG00000287909, IRX3, AMFR, MT2A, MT1E, MT1X, ENSG00000259827, ADGRG1, ENSG00000288753, BEAN1-AS1, FHOD1, PLEKHG4, SLC7A6, TANGO6, HAS3, ENSG00000279569, PHLPP2, AC009097.4,
ZNF821, ENSG00000289937, ZFP1, TMEM231, GCSH, ENSG00000260643, ENSG00000284512, CMIP, ENSG00000279681, ENSG00000289733, KLHL36, ENSG00000268804, AC092723.5, FOXC2, ENSG00000260944, FOXL1, ENSG00000289423, AC138512.1, PIEZO1, SPATA2L, TCF25, DBNDD1, AC087392.5, NXN, AC144836.1,
PITPNA, RILP, MIR212, MIR132, MNT, AC118754.2, PLD2, KIF1C, ENSG00000227495, NUP88, RPAIN, ACADVL, CLDN7, ALOXE3, VAMP2, ENSG00000271002, USP43, AC118755.2, AC015908.2, ENSG00000289964, AC005224.1, TTC19, ZSWIM7, UBB, ZNF624,
AC098850.2, LLGL1, SHMT1, PRPSAP2, ENSG00000262074, KCNJ12, RAB34, AC010761.6, AC010761.5, ERAL1, DHRS13, TAOK1, MIR4523, NSRP1, AC104984.2, hsa-mir-423, MIR423, MIR3184, ENSG00000264538, MIR193A, AC003101.2, AC007923.4, LRRC37B, CDK5R1, AC079336.1,
AC079336.4, ENSG00000279781, CCL7, NLE1, ENSG00000267744, ENSG00000267312, CCL14, LHX1, CISD3, LOC100287808, PLXDC1, ENSG00000265460, FBXL20, CSF3, MIR6884, THRA, KRT36, ENSG00000278954, AC100793.4, VAT1, RND2, DUSP3, ENSG00000267446, PLEKHM1, ENSG00000261575,
ENSG00000291018, WNT3, RPRML, ENSG00000291209, SCRN2, COPZ2, MIR152, SKAP1-AS2, ENSG00000244649, LINC03057, ATP5MC1, IGF2BP1, AC091133.3, B4GALNT2, ENSG00000204584, DLX3, TMEM92, ACSF2, MMD, SCPEP1, TSPOAP1-AS1, LOC124904154, RNVU1-34, GDPD1, YPEL2,
ENSG00000278863, TUBD1, RPS6KB1, LOC100996660, AC025048.7, TBX2, ENSG00000267280, TLK2, AC005972.3, ACE, AC005803.1, SMURF2, ENSG00000264630, HELZ, ENSG00000266473, AMZ2, ENSG00000290793, WIPI1, LINC01483, TTYH2, MGC16275, JPT1, ENSG00000228007, MYO15B, SMIM5,
ERLN, SRP68, FOXJ1, RHBDF2, MXRA7, AC005837.4, MIR636, AC111170.1, ENSG00000279886, SOCS3, LGALS3BP, AC100791.2, GAA, CHMP6, CEP131, RENO1, ENSG00000289913, ENSG00000279692, MIR4740, PDE6G, PCYT2, MAFG-AS1, SECTM1, THOC1, ENSG00000263884,
LINC01925, AP001178.3, ENOSF1, DLGAP1-AS6, DLGAP1-AS3, EPB41L3, ARHGAP28, ENSG00000266441, MTCL1, GACAT2, NDUFV2, ENSG00000265257, ENSG00000288939, ENSG00000263627, AP005137.2, ENSG00000266955, ENSG00000280302, ENSG00000289550, SPIRE1, ZNF519, LOC124900410, GREB1L-AS1, AC027449.1, OSBPL1A, AC104961.1
